Organism: Rattus norvegicus
Source: Reactome, Enrichment Map gene sets
Note: members projected from human orthologs

Genes (46):
AC109542.1, Ddx42, Snrpf, Snrpd2, Polr2a, Snrpd3, Snrpg, Ddx23, Sf3b3, Srsf7, Sf3b2, Snrnp35, Prpf6, Prpf8, Polr2i, Snrnp200, Gtf2f2, LOC120098305, Polr2f, Snrnp40, Polr2d, Zmat5, Snrpd1, Ncbp2, Sf3b4,
Polr2j, Snrnp25, Srsf1, Ncbp1, Gtf2f1, Ybx1, Snrpb, Snrpe, Eftud2, Sf3b1, Polr2g, Polr2e, Polr2b, Snrnp48, Srsf2, Rnpc3, Pdcd7, Zcrb1, Zrsr2, Polr2c, Sf3b5

Pathway: U12 Dependent Splicing
Identifier: R-RNO-72165.1
